# alopecia-mental retardation syndrome 1

Organism: Homo sapiens
Source: Alliance of Genome Resources disease annotations
Evidence codes: IAGP association of genotype and phenotype

An alopecia-mental retardation syndrome that has material basis in homozygous mutation in the AHSG gene on chromosome 3q27.

Associated genes (1):
- AHSG (alpha 2-HS glycoprotein): implicated, IAGP

Identifier: DOID:0080628
Synonyms: AHSG-RELATED CONDITION; alopecia-intellectual disability syndrome 1; AMR Syndrome; APMR1
Parent terms: is a autosomal recessive disease; is a alopecia-mental retardation syndrome
